Endothelial cells, Pituitary
Rattus norvegicus, singleCellBase

Papers: Cell Type- and Sex-DependentTranscriptome Profiles of RatAnterior Pituitary Cells
Tissue: Pituitary

Markers, PMID 31620083 (4):
- Aplnr (apelin receptor)
- Plvap (plasmalemma vesicle associated protein)
- Emcn (endomucin)
- Clec14a (C-type lectin domain containing 14A)
